Organism: Homo sapiens
Source: DrugCentral

Targets (5):
- ABCC1 (ATP binding cassette subfamily C member 1 (ABCC1 blood group)): pIC50 5.52; transporter
- CYP1B1 (cytochrome P450 family 1 subfamily B member 1): pIC50 7.54; enzyme
- IPMK (inositol polyphosphate multikinase): pIC50 5.14; kinase
- KDM1A (lysine demethylase 1A): pIC50 4.55; enzyme
- IP6K2 (inositol hexakisphosphate kinase 2): pIC50 6.05; kinase

Compound: diosmetin
